Organism: Homo sapiens
Source: Harmonizome dataset Klijn et al., Nat. Biotechnol., 2015 Cell Line Gene CNV Profiles
Set type: cell line
Association: gene-cell line associations by copy number variation of gene across cell lines
Measurement: copy number variation by microarray

High copy number (1254):
PEAR1, NTRK1, INSRR, USP16, CCT8, LINC00189, BACH1, RWDD2B, LTN1, MAP3K7CL, MIR765, LRRC71, SH2D2A, MRPL24, PRCC, METTL25B, HDGF, LINC00691, RPL15, NKIRAS1, NR1D2, CRABP2, NES, HAPLN2, BCAN,
ISG20L2, ARHGEF11, ZNF385D, ETV3L, POU5F1P4, ASH1L-AS1, SSR2, HEMK2, ARHGEF2, ASH1L, NIPBL, ETV3, CYCSP52, LOC100049716, NINJ2, RXFP4, VENTXP7, PRDM9, EMB, MIR4791, CHRNB2, UBE2Q1, TDRD10, SNX18, MRPS30,
GRIK1, ADAR, SHE, IL6R, PURPL, LINC02899, MED10, UBE2QL1, LINC01194, RICTOR, KHDC4, MYO10, VPS53, SNORA80E, SCARNA4, RIT1, SYT11, KCNN3, UBE2E1, KDM5A, EGFLAM, CDH12, HCN1, GRIK1-AS1, SLC27A3,
LOC343052, LIAT1, LOC100506674, EGFLAM-AS2, LSP1P3, GUSBP1, LOC100506217, ICE1, LOC100130746, GRIK1-AS2, PLCL2, MIR3714, LINC01019, CDH18, BASP1-AS1, LOC100506388, ATP8B2, DAP3, LIFR, GON4L, MSTO2P, AQP10, DAP, MSTO1, YY1AP1,
LPCAT1, MIR563, MIR3134, INTS3, CDH10, PMCHL1, CPLANE1, FGF10, MIR3650, LIFR-AS1, GDNF, EGFLAM-AS4, IRX1, UBAP2L, HAX1, CDH9, MIR4278, OR6C3, RETREG1, OR6C1, OR6C75, OR6C65, GPATCH4, THEM5, ITGA8,
SLC6A19, MINDY3, SRD5A1, NSUN2, LINC01018, BASP1, THRB, LOC100133299, SLC39A1, CRTC2, AMACR, C1QTNF3-AMACR, DENND4B, CUBN, RSU1, LOC100130744, OR6C74, LTAP1, MIR190B, CFAP141, TRIO, OTULIN, OTULINL, ANKRD28, CDNF,
SUV39H2, HSPA14, TPM3, CFAP90, LOC728613, SDHAP3, ARL15, KLF6, OR6C76, ADAMTS16, OR6C70, OR6C2, PRLR, LOC100289455, LOC100499489, RAB13, JTB, CREB3L4, DAZL, C1QTNF3, RPS27, SLC45A2, MIR4459, MIR581, ANXA2R,
LOC153684, LOC100132356, LOC100506639, HSPB3, UGT3A1, LOC100129055, ZNF37A, ZNF33A, PIP4K2A, ZNF25, CAPSL, OR10A7, ZBTB35, MIR4277, DCLRE1C, LOC100506406, OR6C6, ADCY2, MTMR12, ANKH, ZNF622, OLAH, TMEM236, RPP38, RPP38-DT,
PDZD2, SLC6A18, OR9K2, COMMD3-BMI1, BMI1, COMMD3, LOC100130992, ACBD7, CMBL, EBLN1, OR6C68, AGXT2, ARMC3, DNAJC21, ST8SIA6-AS1, ANKRD33B, OR6C4, THEM4, SVIL2P, NIM1K, SPAG6, ROPN1L, CTNND2, GHR, NPR3,
ST8SIA6, SEPHS1, RAD1, BRIX1, FAM171A1, MIR4637, LOC100128508, PTF1A, FLJ32255, LOC730974, LOC648987, UGT3A2, MALRD1, MSRB2, HORMAD1, MEIG1, MTRNR2L7, DCLRE1CP1, PARD3, STAM, NEBL, RXFP3, MIR511, MRC1, LYZL2,
VIM-AS1, VIM, LINC00707, ZNF248, MIR1915, MIR1915HG, ZNF33BP1, SLC39A12, DNAJC1, LOC100507445, LINC02145, TTC23L, FAM238B, MROH2B, LINC00706, FAM238A, LINC01020, MARCHF6, SLC39A12-AS1, ADAMTS12, PTER, CCT5, NMT2, C6, SEMA5A,
C5orf22, ATPSCKMT, APBB1IP, TRDMT1, GJD4, FZD8, MIR4683, C1QL3, SKIDA1, ZFR, CDH6, MIR579, FAM238C, FASTKD3, LOC401177, MTRR, PLXDC2, LRRC37A6P, MASTL, MARCHF11, LOC401176, ACBD5, MIR4279, PPIAP30, YME1L1,
ANKRD26, HACD1, MIR1265, SEPTIN7P9, LYZL1, IL7R, OXCT1, RIMOC1, CACNB2, MLLT10, SNORD123, SNHG18, FYB1, MIR604, ANKRD30A, SUB1, LOC100132111, CCNY, LINC00838, RPL37, LOC100506548, SNORD72, LINC00702, CARD6, PDSS1,
LOC729506, ABI1, MIR4636, OTUD1, TPMT, MIR4458, MIR4458HG, FBXL7, HSD17B7P2, DROSHA, ZEB1, LOC100505502, ZEB1-AS1, LOC340113, RAI14, FBXO4, C10orf67, MIR1254-2, JCAD, ARL5B, NSUN6, RASA3, RNU6-15P, TAS2R1, NUP210L,
SVIL, LINC00999, TARS1, NDUFS4, FST, PLCXD3, LOC285692, MAP3K8, C7, PRKAA1, TTC33, PTGER4, NHLRC1, RAB18, GOLPH3, MIR5698, SELENOP, CCDC152, AKR1C4, ZNF438, PTCHD3, NNT-AS1, NNT, LOC100507663, MIR580,
LMBRD2, GATAD2B, MIR887, WDR70, CCDC7, MTPAP, LOC442132, LINC00703, MPP7, MIR4675, GOLGA2P6, LOC100128356, TMEM255B, SKP2, BAMBI, SLC6A3, GAS6-AS1, LINC00452, GAS6-DT, SWINGN, GAS6, ITGB1, TFDP1, ADPRHL1, PTCHD3P1,
MIR938, WAC, ARHGAP12, NEBL-AS1, KIF5B, ATP4B, LINC00837, CREM, MIR3611, LINC00552, GRK1, GPR158-AS1, PARD3-DT, LOC646719, NRP1, NUP155, AKR1C8, KIAA1217, MIR603, PRINS, SLC9D1, OSMR, WAC-AS1, PAIP1, ARHGAP21,
CUL2, POGZ, TUBB8, ODAD2, C5orf34, MKX, DCUN1D2, SLC1A3, GPR158, THNSL1, C9, LINC00709, DNAH5, DAB2, SPEF2, PRTFDC1, ENSA, TMEM267, HMGCS1, LOC729915, CCL28, CUL4A, PCID2, PROZ, AKR1C3,
F7, ACTR3BP5, ENKUR, EPC1, NPR1, ADAMTSL4, MIR4257, MCL1, AKR1E2, SLC6A13, LOC100506016, ATP11AUN, NADK2, SLC38A4, F10, SPACA7, LAMP1, SOX1-OT, ARHGEF7, SOX1, SLITRK1, AKR1C6P, ATP11A, NRIP1, RANBP3L,
MCF2L, LINC00938, LOC100288778, FAM138D, AKR1C1, TEX29, RNU6-67P, TUBGCP3, UBQLN4, SLC6A12, MAPK15, CCDC166, IQANK1, ARID2, IQSEC3, LINC02878, GRTP1, MIR4664, LOC340107, SACK1H, SAMSN1-AS1, LOC388813, MANCR, LINC00705, AKR1C2,
ANKRD49, MRE11, GPR83, MIR548L, APOLD1, MCF2L-AS1, MIR548AR, CDC16, MIR4502, UPF3A, LOC574538, RAP2A, NRBP2, ZNF707, CHAMP1, SAMSN1, USP25, TSNARE1, STK24, ING1, C11orf97, HS6ST3, LINC00333, CARS2, FARP1,
MIR613, IPO5, ABCC4, SCRIB, TIGD5, PYCR3, GFUS, MIR937, PUF60, CDKN1B, GBA1, EEF1D, NAXD, LRRC24, LRRC14, ARHGAP39, RECQL4, MBNL2, PCCA-AS1, RUSC1, MED17, C8orf82, NBAT1, ZNF623, PIWIL4,
PLEC, ENTREP3, SCAMP3, CLK2, GGACT, LOC100507654, PKLR, HCN3, RNU6-72P, FDPS, RUSC1-AS1, ANKRD10, MIR661, PCCA, GPT, PPP1R16A, SLC33A2, OPLAH, GPAA1, COL4A2, SPATC1, MTX1, GBA1LP, LOC100510710, SMPD5,
EXOSC4, CYC1, PRECSIT, ANKRD10-IT1, THBS3, C2CD4D, CLEC4D, SHARPIN, MAF1, FUT4, UGGT2, CCDC77, MTNR1B, LINC00359, GPC6-AS2, RAB20, BKGD, SNORA8, SNORA1, SNORA18, MIR1304, SNORA40, TAF1D, SNORD6, SNORD5,
SNORA32, ADGRB1, COL4A1, CLYBL, GRINA, IRS2, LINC00351, CLEC6A, LMNA, MAML2, WDR97, SCARNA9, SNORA25, MIR92B, MUC1, MEX3A, SEMA4A, OXGR1, TMTC4, NALCN-AS1, SLC25A44, CEP295, CLEC4E, GPR180, PARP10,
IQGAP3, DNAJC3-DT, MIR4306, ZIC2, COL4A2-AS1, NAPRT, CPNE8, PMF1, ZIC5, TGDS, MAGOHB, FOXH1, IQCE, AMOTL1, FGF14, PMF1-BGLAP, TTC24, KIFC2, RAB25, LINC00433, STYK1, MROH1, NAXE, B4GALNT3, FGF14-IT1,
TRIM46, GPC6, MIR4501, EFNB2, RNF113B, MIR3170, FAM76B, DNAJC3, GOLPH3L, YBX3, CEP57, SMCO4, PRR4, LAMTOR2, SLITRK6, TAS2R10, HGH1, KLRA1P, DZIP1, MTMR2, ZFTRAF1, PRH1, TAS2R20, TAS2R13, PRH2,
DAOA, DAOA-AS1, TM9SF2, TAS2R50, BGLAP, TAS2R14, CLEC9A, SLC15A1, CLDN10, MIR555, SLC10A2, NALF1, KLRC4-KLRK1, KLRK1, KLRC3, KLRC2, KLRC4, TAS2R7, LINC00051, TAS2R8, TAS2R9, BOP1, PAQR6, KLRD1, GLMP,
TMEM79, SMG5, KDM4D, CWC15, MYO16, MEF2D, NALCN, DOCK9, MYO16-AS1, TSACC, CCT3, VHLL, ARGLU1-DT, MIR1261, MIR2681, ZDHHC11, LINC00443, APOBEC1, SLC36A4, BIVM-ERCC5, TMEM117, MROH6, MIR4500HG, ARGLU1, ALG10,
KLRC1, SCX, FGF14-AS2, MIR4705, MIR4472-1, GSDMD, CTSS, CLDN10-AS1, BIVM, GRM5, MIR9-1HG, CLEC12B, CLEC12A, CLEC1B, MIR9-1, KRTCAP2, HSF1, UBAC2, METTL21EP, GPR183, ERCC5, MIR623, FKSG29, MIR1267, H3C13,
H3C14, H4C14, H2AC18, TNFSF13B, SOX21, DPM3, ZMYND11, SLC50A1, MIR1260B, BRD9, RNU6-83P, CNTN5, H2BC21, H2AC21, H2AC20, DCT, TONSL, SLITRK5, UBAC2-AS1, H2BC18, GPR18, H2BC20P, H3C15, H4C15, H2AC19,
SV2A, BOLA1, MTMR11, SF3B4, NAALAD2, RHPN1-AS1, FCGR1A, LOC100131541, LIG4, ABHD13, LINC00460, MIR4500, NKD2, RHPN1, ITGBL1, VPS28, SLC39A4, DGAT1, CHST12, ZDHHC11B, PYGO2, SHC1, CKS1B, MIR4258, RHBG,
BCHE, PBXIP1, RERGL, HOXA4, POGLUT2, PPME1, PMVK, SCRT1, LENEP, FLAD1, LINC00343, ZC3H3, LINC01208, JRK, ARC, TRIP13, LINC01014, CCDC82, JRKL, EFNA1, TEX30, TMEM135, DEUP1, LMO3, JRKL-AS1,
CCDC89, TPP2, TBL1XR1, ZBTB7B, MIR4696, P4HA3, CATSPERQ, C2CD3, MIR1234, CPSF1, RAB38, DCST2, FBXL6, CCDC90B, DLG2, HOXA-AS2, MIR939, SLC52A2, ADCK5, TTYH3, MIR3166, LOC100288798, MAFA, CREBZF, LOC100506688,
LRTM3, MYO7A, CYP11B2, HOXA3, LOC100506766, METTL21C, SYTL2, DCST1, LOC100505666, TMEM126A, EFNA3, LINC00353, TMEM126B, POLD3, MIR4490, RNF216, CCDC83, USP6NL, ADAM15, CHRDL2, TPPP, RNU6-16P, UCP3, RAB6A, EFNA4,
OTUD7B, MRPL48, PAAF1, COA4, SNORA70E, EXOC3-AS1, LRRIQ4, AHRR, RAB30, WNT11, UCP2, LRRC31, RNF216-IT1, USP42, SLC12A7, INHBA, KCNE3, S100A4, S100A3, S100A2, CEP72, S100A5, LOC100506368, INHBA-AS1, SYT10,
ANKRD42, LINC01511, ITPRID1, BRAT1, DDIAS, RAB30-DT, S100A6, UVRAG, DNAJB13, LRRC34, LOC100287896, LIPT2, LOC100506282, MIR548AL, TSPAN11, DDX11-AS1, S100A16, ME3, MIR3974, PICALM, PCF11, LFNG, MIR4648, CLPTM1L, COMMD5,
FZD4, EXOC3, PHYH, PRCP, PGM2L1, EIF2AK1, MIR4635, PIK3C2G, SCAF11, SLURP1, THEM6, CYTH3, LINC00559, MIR4456, S100A14, S100A13, S100A1, PSCA, SLC9A3-OT1, MIR622, S100A7, ZNF250, CTSC, AMN1, LYPD2,
DDX11, PLD1, AIMP2, S100A7P3, S100A7A, S100A8, HOXA2, ETFBKMT, RPL22L1, LINC00578, DENND5B, NEUROD6, LOC100288152, NAALADL2, TBC1D5, LOC100288181, RNU6-75P, MIR4300, CHTOP, ILF2, SNAPIN, KDELR2, LY6K, S100A12, SLC9A3,
CAPN5, NARS2, OMP, PDE1C, GDPD4, DENND5B-AS1, FLJ13224, SINHCAF, SUGCT, LOC100509445, CAPRIN2, ZNF815P, H3-5, EIF5A2, TMEM212, LOC100506858, NAALADL2-AS3, LYNX1, PPP1R17, CYP11B1, TERT, GRM5-AS1, S100A9, MIR4457, ZNF16,
FAM181B, PMS2, NDUFS6, LY6D, RSPH10B, CCZ1, B3GNT6, FGD4, MRPL36, PLCZ1, EED, OCM, CCDC81, LINC02860, GPC5-AS1, GML, GPC5, CCDC127, LOC100131910, PRSS23, LINC00410, CAPZA3, LINC00941, RESF1, HOTAIRM1,
IPO8, MIR548AS, OR7E2P, ACER3, LINC00379, PDCD6, IKZF1, SNORA9, CCM2, SNHG15, ERC1, OVOS2P, AEBP2, HOXA1, PLEKHG4B, HIKESHI, SP8, SLCO1B7, PAK1, PLEKHA5, ZNF12, SDHA, MYO1G, TMOD4, SCNM1,
TNFAIP8L2-SCNM1, LRRC14B, LYSMD1, VPS72, LOC100506393, SPATA16, DNM1L, TIPE2, GXYLT1, SLCO1C1, EEPD1, IAPP, ZNF853, MIR18A, MIR92A1, MIR17, MIR20A, MIR19A, MIR17HG, MIR19B1, GRID2IP, BICD1, NLGN1, RAMP3, RFX5,
CDC42SE1, C1orf56, TUFT1, PI4KB, PMS2CL, ZNF687, LOC100507670, RIIAD1, BNIPL, PIP5K1A, VPS45, INTS15, YARS2, CERS2, SEMA6C, AQP11, SNX27, CELF3, PLEKHO1, SNORA5A, SNORA5C, SNORA5B, NPSR1-AS1, FAM220A, ANXA9,
MINDY1, MIR4789, MIR554, PRUNE1, MIR551B, MLLT11, RSPH10B2, GABPB2, FASTKD4, LOC100128364, PSMB4, C8orf33, MROH5, ZDHHC4, CLNS1A, INTS4, PSMD4, RSF1, CGN, BCL9, NPSR1, KCNK9, NACAD, PKP2, POM121L12,
MPLKIP, AAMDC, SELENBP1, PALS2, IRX2, IRX2-DT, KCTD14, CCZ1B, RPL23P8, ACP6, ZNF252P-AS1, ZNF252P, GPR141, TMED10P1, SETDB1, IRX4, STK17A, GPR20, TDRKH, ANP32E, CA14, MRPL9, SLCO1A2, COXFA4, TWIST1,
LINGO4, APH1A, RORC, LSM5, AOAH, C1orf54, PTP4A3, CHRAC1, NME8, DNAH11, EPDR1, NPY, CIART, FLJ45872, LOC100130673, NCEH1, JAZF1-AS1, SFRP4, KHDRBS3, ABCB5, LOC401317, MRPS21, AOAH-IT1, SPMIP4, ECT2,
BBS9, FERD3L, PHF14, LOC100506895, GAD2, DPY19L2P1, NPVF, ECM1, AGO2, FALEC, JAZF1, TARS2, DPY19L1, AVL9, PP13004, TAS2R68P, TENT4A, MIR548N, PRPF3, TAX1BP1, GHSR, LOC100507661, CYCS, SKAP2, NT5C3A,
CDC14C, RP9, PDIA3P1, CYP4F12, TNFSF10, STARD3NL, GYS2, RPRD2, MATCAP2, DPY19L1P1, HPVC1, CDK13, LINC00624, FMO5, MIR550A2, MIR550B2, ZNRF2P1, CMAS, TG, ANLN, LINC00997, AGMO, FKBP9, PRKAB2, RAPGEF5,
KLHL7, NUP42, GPNMB, MALSU1, RP9P, DGKB, TSKU, IGF2BP3, SLA, CHD1L, CDCA7L, SP4, NDUFC2-KCTD14, LOC541472, IL6, KLHL7-DT, HDAC9, ST3GAL1, KBTBD2, COL28A1, ITGB8, ETV1, LOC100129104, LOC100505938, C1GALT1,
NDRG1, CCN4, NXPH1, RPS2P32

Low copy number (355):
BAGE, BAGE4, BAGE5, BAGE2, BAGE3, DSCAML1, DOC2B, RNU6-55P, LOC100506371, OR52E8, SCN2B, LINC00408, MIR3656, TRAPPC4, HYOU1, SLC37A4, SCN4B, RPS25, CENATAC, RPL23AP64, FOXR1, PTP4A1, FXYD6, FXYD6-FXYD2, H2AX,
DPAGT1, HMBS, C2CD2L, VPS11, LGSN, ZBTB16, MIR4492, PHLDB1, TREH, TMPRSS4, UPK2, BCL9L, CXCR5, GRIK4, CEP164, PHF2P1, HINFP, ABCG4, NLRX1, SMIM35, RNU6-76P, TPTE, NHERF4, ANKRD20A9P, PCSK7,
IFT46, ARCN1, DRC12, EYS, MIR1268A, C1QTNF5, MFRP, TAGLN, USP2, IL10RA, LOC646214, CXADRP2, LOC727924, NF1P2, OR4M2, OR4N4, TMPRSS13, DDX6, BUD13, KHDRBS2, RNF214, LOC100652768, SIDT2, FXYD2, OAF,
APOC3, APOA1, RNF26, APOA5, ZPR1, BACE1-AS, BACE1, USP2-AS1, KMT2A, LOC100131626, APOA4, TTC36, UBE4A, CD3G, ATP5MG, CD3E, TMEM25, THY1, UBASH3B, CD3D, PHF3, MPZL2, CHEK2P2, JAML, MCAM,
TPTE2, LINC00421, ANKRD26P3, NECTIN1, PSPC1, CBL, MPZL3, SIK3, REREP3, MTRNR2L9, GRAMD1B, NRGN, PAFAH1B2, LOC645434, VSIG2, OR4N3P, GOLGA8DP, MIR4509-1, GOLGA6L1, LOC642131, ROBO3, ROBO4, HEPACAM, HEPN1, MPHOSPH8,
RNU6-52P, LINC00900, OGFRL1, MIR30C2, MIR30A, LINC00472, RPUSD4, POU2F3, SIRAL1, ESAM, TRIM29, LOC729173, SORL1, LOC649133, B3GAT2, SLC25A51P1, RIMS1, COL9A1, SDHAF4, PKNOX2, SIK3-IT1, LINC00442, FOXRED1, SRPRA, ANKRD30BP2,
MIR4493, EFNA2, DAZAP1, CIRBP, CIRBP-AS1, GAMT, FAM174C, NDUFS7, MUM1, KIRREL3, KRTAP11-1, RPS15, APC2, C19orf25, SCN3B, LOC100507477, MIR3668, PCSK4, REEP6, PLK5, ADAMTSL5, LOC100132735, MIR100HG, MIDN, IGSF9B,
B3GAT1, ATP5F1D, MSANTD2, LOC100130428, LOC100507283, ARHGEF12, ZNF202, ZNF486, CRTAM, LOC100128242, SLC37A2, GOLGA6L6, HERC2P3, GOLGA8CP, TLCD5, KRTAP7-1, KRTAP21-2, KRTAP8-1, KRTAP21-1, COL19A1, TECTA, LOC100128239, LINC00113, MIR4697, LOC400099,
ZMYM5, TBCEL, MIR100, MIRLET7A2, CLMP, ADAMTS1, BLID, OR6X1, ADAMTS5, MIR4759, MIR4327, KRTAP13-1, KRTAP13-2, KRTAP15-1, MIR125B1, KRTAP19-2, KRTAP19-3, KRTAP19-1, KRTAP19-6, KRTAP19-7, KRTAP19-4, KRTAP6-3, KRTAP22-2, CLDN17, KRTAP21-3,
KRTAP26-1, KRTAP20-3, KRTAP20-4, KRTAP24-1, KRTAP19-5, KRTAP25-1, KRTAP13-4, KRTAP13-3, KRTAP20-2, KRTAP20-1, KRTAP27-1, LINC00307, CLDN8, KRTAP22-1, KRTAP23-1, KRTAP6-2, KRTAP6-1, KCNQ5-IT1, SIAE, SPA17, LOC100505851, ZNF726, SMAP1, GLB1L2, OR4D5,
OR6T1, VWA5A, OR6M1, FAM135A, FYRD1, OR8G2P, PANX3, OR8B8, OR8A1, TMEM218, MIR3167, KIRREL3-AS3, KIRREL3-AS2, OR8B2, OR8B3, HTR3A, ADAMTS8, HTR3B, TIRAP, ST14, SNORD14E, SNORD14D, SNORD14C, HSPA8, GYPB,
DCPS, LMBRD1, LOC341056, NNMT, OR8B12, OR8G5, OR8G1, PATE2, PATE1, PATE3, BSX, ADGRB3, ADAMTS15, CADM1, LOC100507165, FEZ1, MGC39545, ZNF429, LINC00664, IPO5P1, JHY, OR8D2, USP28, OR10S1, OR8D4,
CYFIP1, HAVCR1P1, ZNF43, ZNF100, LOC641367, OR10G7, TMEM225, CLDN25, CCDC15, PATE4, ZNF493, ZNF730, APLP2, C11orf71, ZNF738, RBM7, NXPE1, NXPE4, ST3GAL4, OR8D1, ACRV1, DDX25, REXO2, LOC338667, ZNF728,
NXPE2, LINC01193, MIR5701-2, MIR5701-1, MIR3118-4, POTEB2, GSEC, OR8B4, HYLS1, PUS3, NBEAP1, HERC2P2, ZNF254, GOLGA8IP, GOLGA8S, HERC2P7, GOLGA6L22, GOLGA8EP, NIPA2, TUBGCP5, NIPA1, WHAMMP3, ZNF737, OR10G4, OR10G9,
OR10G8, CDON, TMEM45B, LOC400682, ZNF724

Gene list: NCI-H2110
disease: non-small cell lung cancer (lung primary) (Cell Line Ontology, CLO_0008054)
